Gene set: hepatocyte differentiation (GO:0070365)
Species: Danio rerio
Database: FishEnrichr library GO Biological Process GeneRIF Predicted zscore
Set type: genes predicted for the term from their co-expression with genes already linked to it

Genes (85):
acvrl1, agt, aldh1l1, angptl3, apoa4b.1, apoba, aqp8a.1, ar, atp1a1a.5, bmp2a, cat, cdh5, cdo1, cisha, cldn15lb, creb3l2, csad, cxadr, cyp27b1, dio1, dio2, dlc, eepd1, elovl2, eng,
ephb4b, erbb2, erbb3b, esr2a, esr2b, f10, fgf19, flt1, fn1b, fosl2, foxa2, gamt, gata4, gata6, gcgra, gpx4a, hamp, heg1, hsd17b4, igf1, igf2b, igfbp1a, igfbp2a, ihha, il4r.1,
il6st, itgb1a, jdp2b, kcng4b, kdr, krt8, leg1.1, leg1.2, lrp5, mavs, met, mmp15b, myo1b, npc1, onecutl, pdgfrb, pdlim5a, pgrmc1, pllp, quob, rbp4, rhoua, sdc2, shbg, slc16a7,
slc9a3.2, slco1d1, socs3a, sox18, spry4, tfa, tfr2, tm4sf5, tnfrsf1a, wnt9b
